female sex differentiation (GO:0046660)
Drosophila melanogaster, FlyEnrichr library GO Biological Process GeneRIF Predicted zscore

Set type: genes predicted for the term from their co-expression with genes already linked to it

Genes (80):
tow dally pan oc ab grh Cirl Fas3 nkd Sema1a sdt Toll-6 crb wnd hbs InR Wnt5 S6kII hid Met pyr cno fz2 Tollo Eip75B
ed nmo CadN Psi bowl bab2 DCP2 mirr pyd Sema2b pk S CenG1A rg tara emc ths ct spen TBPH hth toy elB Dg so
rst sano dlp AGO1 drl Ten-a bun chn PlexB noc vn Sxl sd comm trn Toll-7 Nrg fj EcR Nrx-IV elav dlg1 jing cpo Syx1A
ewg B-H1 stan hh ogre
